Organism: Homo sapiens
Source: GenCC gene-disease validity submissions

Genes (1):
- ARMC5 (armadillo repeat containing 5): definitive (autosomal dominant, Ambry Genetics); strong (autosomal dominant, Genomics England PanelApp) PMID:24283224 PMID:24601692; strong (autosomal dominant, Labcorp Genetics (formerly Invitae)) PMID:24601692 PMID:24708098

Disease: ACTH-independent macronodular adrenal hyperplasia 2
Identifier: MONDO:0014416
